lipid metabolic process
Macaca mulatta, Gene Ontology annotations

The chemical reactions and pathways involving lipids, compounds soluble in an organic solvent but not, or sparingly, in an aqueous solvent. Includes fatty acids; neutral fats, other fatty-acid esters, and soaps; long-chain (fatty) alcohols and waxes; sphingoids and other long-chain bases; glycolipids, phospholipids and sphingolipids; and carotenes, polyprenols, sterols, terpenes and other isoprenoids.

Identifier: GO:0006629
Synonyms: lipid metabolism
Parent terms: is a primary metabolic process
Child terms with annotated genes: fatty acid metabolic process (229); neutral lipid metabolic process (77); phospholipid metabolic process (297); sphingolipid metabolic process (119); isoprenoid metabolic process (100); steroid metabolic process (135); lipid biosynthetic process (421); lipid catabolic process (228); lipid modification (125); ether lipid metabolic process (13); glycerolipid metabolic process (287); fatty acid derivative metabolic process (45); liposaccharide metabolic process (82)
Aspect: biological process
Further genes annotated only to more specific terms: 727
Evidence codes: IBA biological aspect of ancestor; IEA electronic annotation; ISS sequence or structural similarity

Genes annotated directly (1):
- APOD (apolipoprotein D): involved in, IBA; IEA; ISS

Genes annotated directly: involved in, IEA; IBA (5):
FADS3 PSAP LIPN FADS2 PM20D1

Genes annotated directly: involved in, IEA (98):
AACS ACAD8 ACOX1 ACSL4 AGMO ALOX12 ALOX15 ANGPTL8 APOB APOC2 ASAH1 ATF2 B4GALT1 C19H19orf12 CYP4A11 CYP4A45 CYP8B1 DAGLA DAGLB DEGS1 DEGS2 DGKI FA2H GDE1 GDPD1
GDPD2 GDPD3 GDPD4 GDPD5 GNPAT GPAM GPAT2 GPAT3 GPAT4 GPCPD1 HMGCL HSD17B1 LDLR LIPC LIPG LIPH LIPI LOC114675509 LOC722886 LPCAT1 LPCAT4 LPL MGST2 NAAA NR1H2
NR1H3 PCTP PLA1A PLA2G15 PLA2G6 PLB1 PLCB1 PLCB2 PLCB3 PLCB4 PLCD1 PLCD3 PLCD4 PLCE1 PLCG1 PLCG2 PLCH1 PLCH2 PLCL1 PLCL2 PLCXD2 PLCXD3 PLCZ1 PLIN1 PNLIP
PNLIPRP1 PNLIPRP2 PNLIPRP3 PNPLA1 PNPLA2 PNPLA3 PNPLA4 PNPLA5 PNPLA6 PNPLA7 PNPLA8 PTGES2 PTGIS RDH8 SCD SCD5 SLC16A1 SRD5A1 SRD5A2 SRD5A3 TECR TECRL TMEM41A

Genes annotated directly: involved in, IBA (13):
AWAT1, LIPK, DGAT2L6, AWAT2, ABHD11, EPHX3, FAM135B, LEP, FAM135A, ABHD15, LIPJ, LIPM, TMEM43

Genes annotated directly: involved in, IBA; IEA (7):
- ENPP6 (ectonucleotide pyrophosphatase/phosphodiesterase 6)
- FADS1 (fatty acid desaturase 1)
- FADS2B (fatty acid desaturase 2B)
- LCAT (lecithin-cholesterol acyltransferase)
- LIPF (lipase F, gastric type)
- PSAPL1 (prosaposin like 1)
- SFTPB (surfactant protein B)
